Organism: Homo sapiens
Source: TFLink, small-scale evidence

Targets (15):
- MYC (MYC proto-oncogene, bHLH transcription factor): chromatin immunoprecipitation assay, inferred by curator [GTRD, KEGG_via_DoRothEA, TRED, TRRUST]; PMID 27899662, 10702306, 27924024, 17202159, 29087512
- PRF1 (perforin 1): chromatin immunoprecipitation assay, inferred by curator [GTRD, TRED, TRRUST]; PMID 17202159, 12372421, 29087512, 27924024
- PTTG1IP (PTTG1 interacting protein): chromatin immunoprecipitation assay, inferred by curator [GTRD, TRED]; PMID 27924024, 17202159
- FOS (Fos proto-oncogene, AP-1 transcription factor subunit): chromatin immunoprecipitation assay, inferred by curator [FANTOM4_via_DoRothEA, GTRD]; PMID 8683106, 20211142, 27924024, 12600988
- AICDA (activation induced cytidine deaminase): inferred by curator [TRED]; PMID 17202159
- S100A4 (S100 calcium binding protein A4): inferred by curator [IntAct_via_DoRothEA, TRRUST]; PMID 29087512, 24234451, 22740693
- SOCS3 (suppressor of cytokine signaling 3): chromatin immunoprecipitation assay, inferred by curator [GTRD, KEGG_via_DoRothEA, TRRUST]; PMID 14559241, 29087512, 27924024, 27899662
- IL2RA (interleukin 2 receptor subunit alpha): chromatin immunoprecipitation assay, inferred by curator [GTRD, TRED, TRRUST]; PMID 17202159, 29087512, 27924024, 10068671
- IFNG (interferon gamma): chromatin immunoprecipitation assay, inferred by curator [GTRD, KEGG_via_DoRothEA, TRED, TRRUST]; PMID 27899662, 27924024, 9642277, 17202159, 29087512, 9558063
- PIM1 (Pim-1 proto-oncogene, serine/threonine kinase): chromatin immunoprecipitation assay, inferred by curator [GTRD, KEGG_via_DoRothEA, TRED, TRRUST]; PMID 27899662, 27924024, 10068671, 17202159, 29087512
- IRF1 (interferon regulatory factor 1): chromatin immunoprecipitation assay, inferred by curator [FANTOM4_via_DoRothEA, GTRD, TRED, TRRUST]; PMID 20211142, 10358173, 27924024, 10068671, 17202159, 29087512
- NOX4 (NADPH oxidase 4): inferred by curator [TRRUST]; PMID 29087512, 19834108
- NOX1 (NADPH oxidase 1): inferred by curator [TRRUST]; PMID 29087512, 19834108
- FPR1 (formyl peptide receptor 1): inferred by curator [ORegAnno]; PMID 26578589, 22174875
- TBX21 (T-box transcription factor 21): inferred by curator [KEGG_via_DoRothEA, TRRUST]; PMID 29087512, 19923468, 27899662

Transcription factor: STAT4 (signal transducer and activator of transcription 4)
